regulation of protein secretion
Caenorhabditis elegans, Gene Ontology annotations

Any process that modulates the frequency, rate or extent of the controlled release of a protein from a cell.

Identifier: GO:0050708
Parent terms: is a regulation of protein transport; is a regulation of secretion by cell
Regulates: regulates protein secretion
Child terms with annotated genes: negative regulation of protein secretion (3); positive regulation of protein secretion (10); regulation of insulin secretion (2); regulation of Wnt protein secretion (2)
Aspect: biological process
Evidence codes: IBA biological aspect of ancestor; IMP mutant phenotype

Genes annotated directly (3):
- vps-34 (Phosphatidylinositol 3-kinase catalytic subunit type 3): involved in, IMP PMID:11927551
- rom-4 (Peptidase S54 rhomboid domain-containing protein;Rhomboid-like protein): involved in, IBA
- rom-3 (Peptidase S54 rhomboid domain-containing protein): involved in, IBA

Further genes annotated to more specific terms (12):
- aak-2 (5'-AMP-activated protein kinase catalytic subunit alpha-2)
- aex-4 (t-SNARE protein aex-4)
- asna-1 (ATPase asna-1)
- dpy-23 (AP-2 complex subunit mu)
- emb-9 (Collagen alpha-1(IV) chain)
- flp-2 (SPREPIRF-amide)
- frpr-18 (FMRFamide peptide receptor frpr-18)
- mig-14 (Protein wntless homolog)
- npr-1 (Neuropeptide receptor npr-1)
- pag-3 (Zinc finger protein GFI1 homolog pag-3)
- pdf-1 (Pigment dispersing factor homolog pdf-1)
- W09G3.8 (Immediate early response 3-interacting protein 1)
